Relations of Homo sapiens CCDC90B in MSigDB transcription factor motif sets, through Pathway Commons

CCDC90B has its expression controlled by LEF1.